Organism: Homo sapiens
Source: miEAA, GO Annotations indirect mature

microRNAs (4):
- hsa-miR-124-3p
- hsa-miR-9-5p
- hsa-miR-148b-3p
- hsa-miR-26b-5p

microRNA set: (R)-carnitine transmembrane transport (GO:1902270)
